# Alanine and aspartate metabolism

Organism: Mus musculus
Source: miEAA, miRPathDB WikiPathways mature

microRNAs (4):
mmu-miR-127-5p, mmu-miR-337-5p, mmu-miR-411-3p, mmu-miR-653-5p
